Organism: Gallus gallus
Source: Gene Ontology annotations
Aspect: biological process
Evidence codes: IBA biological aspect of ancestor; IEA electronic annotation

Genes annotated directly (1):
- IRS4 (insulin receptor substrate 4): involved in, IBA

Genes annotated directly: involved in, IEA (9):
- GHR (growth hormone receptor)
- GRB2
- IGF2 (insulin like growth factor 2)
- MAP2K1 (mitogen-activated protein kinase kinase 1)
- MAPK3 (mitogen-activated protein kinase 3)
- PIK3R1 (phosphoinositide-3-kinase regulatory subunit 1)
- PLCB1 (phospholipase C beta 1)
- RAF1 (Raf-1 proto-oncogene, serine/threonine kinase)
- SHC1 (SHC adaptor protein 1)

Genes annotated directly: involved in, IBA; IEA (5):
GIGYF2 IGF1R LOC107051846 IGF1 A0A8V0YJ50

GO term: insulin-like growth factor receptor signaling pathway
The series of molecular signals initiated by a ligand binding to an insulin-like growth factor receptor on the surface of a target cell, and ending with the regulation of a downstream cellular process, e.g. transcription.
Identifier: GO:0048009
Synonyms: IGF receptor signaling pathway; IGF receptor signalling pathway
Parent terms: is a cell surface receptor protein tyrosine kinase signaling pathway
